# PPFIBP1

Organism: Homo sapiens
Source: Harmonizome dataset NURSA Protein-Protein Interactions
Set type: interacting protein
Association: protein-protein associations by co-occurrence of proteins in complexes recovered using IP-MS
Measurement: protein complex by immuno-precipitation followed by mass spectrometry

PTPRF interacting protein, binding protein 1 (liprin beta 1). The protein encoded by this gene is a member of the LAR protein-tyrosine phosphatase-interacting protein (liprin) family. Liprins interact with members of LAR family of transmembrane protein tyrosine phosphatases, which are known to be important for axon guidance and mammary gland development. It has been proposed that liprins are multivalent proteins that form complex structures and act as scaffolds for the recruitment and anchoring of LAR family of tyrosine phosphatases. This protein was found to interact with S100A4, a calcium-binding protein related to tumor invasiveness and metastasis. In vitro experiment demonstrated that the interaction inhibited the phosphorylation of this protein by protein kinase C and protein kinase CK2. Alternatively spliced transcript variants encoding distinct isoforms have been reported. [provided by RefSeq, Jul 2008] (NCBI Entrez Gene Database, 8496)

Genes (8):
CAPNS1 PLOD2 KANK2 WNK1 ACACA AIMP2 CUL5 INPPL1

Link: http://www.ncbi.nlm.nih.gov/gene/8496
